Disease: brachydactyly-syndactyly syndrome
Species: Rattus norvegicus
Database: Alliance of Genome Resources disease annotations
Description: A syndrome that is characterized by brachydactyly and syndactyly, has material basis in heterozygous mutation in the HOXD13 gene on chromosome 2q31.
Identifier: DOID:0050689
Synonyms: BDSD
Parent terms: is a brachydactyly; is a autosomal dominant disease; is a syndactyly; is a syndrome
Evidence codes: IEA electronic annotation

Associated genes (1):
- Hoxd13 (homeo box D13): implicated via orthology, IEA based on HOXD13 (Hsa)
